histamine biosynthetic process
Rattus norvegicus, Gene Ontology annotations

The chemical reactions and pathways resulting in the formation of histamine, a physiologically active amine, found in plant and animal tissue and released from mast cells as part of an allergic reaction in humans.

Identifier: GO:0001694
Synonyms: histamine anabolism; histamine biosynthesis; histamine formation; histamine synthesis
Parent terms: is a histamine metabolic process; is a biogenic amine biosynthetic process
Aspect: biological process
Evidence codes: IBA biological aspect of ancestor; IDA direct assay; IEA electronic annotation; ISO sequence orthology

Genes annotated directly (2):
- Hdc (histidine decarboxylase): acts upstream of or within, ISO | involved in, IDA PMID:4449071; IDA PMID:5898; IDA PMID:7075603; IDA PMID:9525922; 3 more
- Prg3 (proteoglycan 3, pro eosinophil major basic protein 2): involved in, IEA; ISO
